Cell type: Smooth muscle cells
Species: Mus musculus
Database: PanglaoDB
Organ: Smooth muscle
Germ layer: Mesoderm

Canonical markers (80):
- Prxl2c (peroxiredoxin like 2C)
- Rbpms2 (RNA binding protein with multiple splicing 2)
- Tagln (transgelin)
- Dmpk (dystrophia myotonica-protein kinase)
- Myh6 (myosin, heavy polypeptide 6, cardiac muscle, alpha)
- Sec24d (SEC24 homolog D, COPII coat complex component)
- Hhip (Hedgehog-interacting protein)
- Acta2 (actin alpha 2, smooth muscle, aorta)
- Notch3 (notch 3)
- Lox (lysyl oxidase)
- Fhl2 (four and a half LIM domains 2)
- Smoc1 (SPARC related modular calcium binding 1)
- Fabp4 (fatty acid binding protein 4, adipocyte)
- Itga9 (integrin alpha 9)
- Lamb2 (laminin, beta 2)
- Myh11 (myosin, heavy polypeptide 11, smooth muscle)
- Lgr6 (leucine-rich repeat-containing G protein-coupled receptor 6)
- Aoc3 (amine oxidase, copper containing 3)
- Des (desmin)
- Myl9 (myosin, light polypeptide 9, regulatory)
- Rgs5 (regulator of G-protein signaling 5)
- Nox4 (NADPH oxidase 4)
- Jph2 (junctophilin 2)
- Tcf21 (transcription factor 21)
- Fas (Fas cell surface death receptor)
- Sspn (sarcospan)
- Ogn (osteoglycin)
- Fbln5 (fibulin 5)
- Actc1 (actin, alpha, cardiac muscle 1)
- Rrad (Ras-related associated with diabetes)
- Sod3 (superoxide dismutase 3, extracellular)
- Gjc1 (gap junction protein, gamma 1)
- Kcnab1 (potassium voltage-gated channel, shaker-related subfamily, beta member 1)
- Mylk (myosin, light polypeptide kinase)
- Rasl12 (RAS-like, family 12)
- Gja4 (gap junction protein, alpha 4)
- Smtn (smoothelin)
- Hspb6 (heat shock protein family B (small) member 6)
- Slc38a11 (solute carrier family 38, member 11)
- Mylk4 (myosin light chain kinase family, member 4)
- Mfap5 (microfibrillar associated protein 5)
- Adamdec1 (ADAM-like, decysin 1)
- Nf2 (neurofibromin 2)
- Ankrd1 (ankyrin repeat domain 1)
- Kcnmb1 (potassium large conductance calcium-activated channel, subfamily M, beta member 1)
- Itga8 (integrin alpha 8)
- Lmo7 (LIM domain only 7)
- Speg (SPEG complex locus)
- Irag1 (inositol 1,4,5-triphosphate receptor associated 1)
- Nrp2 (neuropilin 2)
- Mustn1 (musculoskeletal, embryonic nuclear protein 1)
- Otud1 (OTU domain containing 1)
- Pde4dip (phosphodiesterase 4D interacting protein (myomegalin))
- Sh3bgr (SH3-binding domain glutamic acid-rich protein)
- Lmod1 (leiomodin 1 (smooth muscle))
- Itga1 (integrin alpha 1)
- Spon2 (spondin 2, extracellular matrix protein)
- Ehd2 (EH-domain containing 2)
- Ackr3 (atypical chemokine receptor 3)
- Vasn (vasorin)
- Actg2 (actin, gamma 2, smooth muscle, enteric)
- Msrb3 (methionine sulfoxide reductase B3)
- Pln (phospholamban)
- Wfdc1 (WAP four-disulfide core domain 1)
- Angpt1 (angiopoietin 1)
- Map3k7cl (Map3k7 C-terminal like)
- Hexim1 (hexamethylene bis-acetamide inducible 1)
- Wwp2 (WW domain containing E3 ubiquitin protein ligase 2)
- Rprm (reprimo, TP53 dependent G2 arrest mediator candidate)
- Pcp4l1 (Purkinje cell protein 4-like 1)
- Crabp1 (cellular retinoic acid binding protein I)
- Nexn (nexilin)
- Pdgfd (platelet-derived growth factor, D polypeptide)
- Akt2 (Akt serine/threonine kinase 2)
- Bgn (biglycan)
- Kif1c (kinesin family member 1C)
- Zbtb44 (zinc finger and BTB domain containing 44)
- Sncg (synuclein, gamma)
- Cnn1 (calponin 1)
- Ccn3 (cellular communication network factor 3)

Other markers (2):
Kat2b, Obscn
